DRD1 (Homo sapiens): relations recorded in MSigDB transcription factor motif sets

DRD1 has its expression controlled by MAX; MAZ; MYC; NR1H3; SP1; ZIC1.